Abnormal circulating testosterone concentration
Homo sapiens, Human Phenotype Ontology gene annotations

An anomalous concentration of testosterone in the blood.

Identifier: HP:0030087
Synonyms: Abnormal serum testosterone level
Parent terms: is a Abnormal circulating androgen level
Child terms with annotated genes: Increased serum testosterone level (11); Decreased serum testosterone concentration (71)

Genes with this phenotype in their diseases (2):
- ESR1 (estrogen receptor 1): Estrogen resistance syndrome (ORPHA:785)
- NR3C1 (nuclear receptor subfamily 3 group C member 1): Generalized glucocorticoid resistance syndrome (ORPHA:786, frequent)

Genes in whose patients this phenotype was looked for and not seen (8):
- ATG4D : spermatogenic failure 101 (OMIM:621269, 0/3)
- CEP112 (centrosomal protein 112): spermatogenic failure 44 (OMIM:619044, 0/2)
- FKBP6 (FKBP prolyl isomerase family member 6 (inactive)): spermatogenic failure 77 (OMIM:620103, 0/6)
- MSH4 (mutS homolog 4): spermatogenic failure 2 (OMIM:108420, 0/1)
- SPATA22 (spermatogenesis associated 22): spermatogenic failure 96 (OMIM:621001, 0/2)
- SYCE1 (synaptonemal complex central element protein 1): spermatogenic failure 15 (OMIM:616950, 0/2)
- TAF4B (TATA-box binding protein associated factor 4b): spermatogenic failure 13 (OMIM:615841, 0/4)
- ZMYND15 (zinc finger MYND-type containing 15): spermatogenic failure 14 (OMIM:615842, 0/3)

Further genes annotated to more specific terms (80):
- SMARCE1 (SWI/SNF related BAF chromatin remodeling complex subunit E1)
- PROK2 (prokineticin 2)
- CPE (carboxypeptidase E)
- PNPLA6 (patatin like domain 6, lysophospholipase)
- WT1 (WT1 transcription factor)
- VAMP7 (vesicle associated membrane protein 7)
- CYP17A1 (cytochrome P450 family 17 subfamily A member 1)
- NR5A1 (nuclear receptor subfamily 5 group A member 1)
- AKT1 (AKT serine/threonine kinase 1)
- NR2F2 (nuclear receptor subfamily 2 group F member 2)
- DUSP6 (dual specificity phosphatase 6)
- CYP11B1 (cytochrome P450 family 11 subfamily B member 1)
- TRAF7 (TNF receptor associated factor 7)
- NHLH2 (nescient helix-loop-helix 2)
- SPRY4 (sprouty RTK signaling antagonist 4)
- SOX9 (SRY-box transcription factor 9)
- HS6ST1 (heparan sulfate 6-O-sulfotransferase 1)
- TACR3 (tachykinin receptor 3)
- WWOX (WW domain containing oxidoreductase)
- FGF17 (fibroblast growth factor 17)
- AR (androgen receptor)
- KISS1R (KISS1 receptor)
- GCNA (germ cell nuclear acidic peptidase)
- GATA4 (GATA binding protein 4)
- RBM28 (RNA binding motif protein 28)
- FSHB (follicle stimulating hormone subunit beta)
- DCAF17 (DDB1 and CUL4 associated factor 17)
- PROKR2 (prokineticin receptor 2)
- FANCM (FA complementation group M)
- HSD3B2 (hydroxy-delta-5-steroid dehydrogenase, 3 beta- and steroid delta-isomerase 2)
- RBBP7 (RB binding protein 7, chromatin remodeling factor)
- DHH (desert hedgehog signaling molecule)
- POLA1 (DNA polymerase alpha 1, catalytic subunit)
- B4GALNT1 (beta-1,4-N-acetyl-galactosaminyltransferase 1)
- KISS1 (KiSS-1 metastasis suppressor)
- MAB21L1 (mab-21 like 1)
- GNRHR (gonadotropin releasing hormone receptor)
- SMO (smoothened, frizzled class receptor)
- GNAS (GNAS complex locus)
- CHD7 (chromodomain helicase DNA binding protein 7)
- LGR4 (leucine rich repeat containing G protein-coupled receptor 4)
- SEMA3A (semaphorin 3A)
- NSMF (NMDA receptor synaptonuclear signaling and neuronal migration factor)
- FSHR (follicle stimulating hormone receptor)
- SRY (sex determining region Y)
- MAP3K1 (mitogen-activated protein kinase kinase kinase 1)
- DHX37 (DEAH-box helicase 37)
- CYB5A (cytochrome b5 type A)
- FGFR1 (fibroblast growth factor receptor 1)
- PRKAR1A (protein kinase cAMP-dependent type I regulatory subunit alpha)
- CYP19A1 (cytochrome P450 family 19 subfamily A member 1)
- HFE (homeostatic iron regulator)
- TERT (telomerase reverse transcriptase)
- LHB (luteinizing hormone subunit beta)
- LEP (leptin)
- PIK3CA (phosphatidylinositol-4,5-bisphosphate 3-kinase catalytic subunit alpha)
- FGF8 (fibroblast growth factor 8)
- ANOS1 (anosmin 1)
- SUFU (SUFU negative regulator of hedgehog signaling)
- SLC39A4 (solute carrier family 39 member 4)
- PDGFB (platelet derived growth factor subunit B)
- ATG4D (autophagy related 4D cysteine peptidase)
- GNRH1 (gonadotropin releasing hormone 1)
- NF2 (NF2, moesin-ezrin-radixin like (MERLIN) tumor suppressor)
- WDR11 (WD repeat domain 11)
- FEZF1 (FEZ family zinc finger 1)
- SMARCB1 (SWI/SNF related BAF chromatin remodeling complex subunit B1)
- BMP6 (bone morphogenetic protein 6)
- ZFPM2 (zinc finger protein, FOG family member 2)
- EMX2 (empty spiracles homeobox 2)
- NDNF (neuron derived neurotrophic factor)
- DMXL2 (Dmx like 2)
- POLR3A (RNA polymerase III subunit A)
- FGD1 (FYVE, RhoGEF and PH domain containing 1)
- BAP1 (BRCA1 associated deubiquitinase 1)
- WNT4 (Wnt family member 4)
- TAC3 (tachykinin precursor 3)
- INSR (insulin receptor)
- LEPR (leptin receptor)
- NR0B1 (nuclear receptor subfamily 0 group B member 1)
